Organism: Rattus norvegicus
Source: Gene Ontology annotations
Aspect: biological process
Evidence codes: ISO sequence orthology

Genes annotated directly (1):
- Slc1a1 (solute carrier family 1 member 1): involved in, ISO

Further genes annotated to more specific terms (5):
- Slc1a2 (solute carrier family 1 member 2)
- Prkcd (protein kinase C, delta)
- Gfap (glial fibrillary acidic protein)
- Slc1a3 (solute carrier family 1 member 3)
- Ntsr1 (neurotensin receptor 1)

GO term: D-aspartate transmembrane transport
The process in which D-aspartate, the D-enantiomer of the anion of (2R)-2-aminobutanedioic acid  is transported across a lipid bilayer, from one side of a membrane to the other, by means of some agent such as a transporter or pore.
Identifier: GO:0070777
Parent terms: is a aspartate transmembrane transport; is a D-amino acid transport
Child terms with annotated genes: D-aspartate import across plasma membrane (6)
